# METHYLPHENIDATE

Organism: Homo sapiens
Source: Probes & Drugs

Targets (8):
- ALDH1A1 (aldehyde dehydrogenase 1 family member A1): biochemical pActivity 4.4
- LMNA (lamin A/C): biochemical pActivity 8.55
- HTR1A (5-hydroxytryptamine receptor 1A): agonist
- TSHR (thyroid stimulating hormone receptor): biochemical pActivity 4.5
- SLC6A4 (solute carrier family 6 member 4): biochemical pActivity 6.0; cellular pActivity 4.74
- DHFR (dihydrofolate reductase): biochemical pActivity 4.49
- SLC6A2 (solute carrier family 6 member 2): inhibitor; biochemical pActivity 6.47; cellular pActivity 6.47
- SLC6A3 (solute carrier family 6 member 3): inhibitor; biochemical pActivity 7.1; cellular pActivity 7.1; drug target
